positive regulation of viral process
Homo sapiens, Harmonizome dataset GO Biological Process Annotations 2025

Any process that activates or increases the frequency, rate or extent of a multi-organism process in which a virus is a participant. (Gene Ontology, GO_0048524)

Link: http://amigo.geneontology.org/amigo/term/GO:0048524
Set type: biological process
Association: gene-biological process associations from curated gene annotations
Measurement: association by literature curation

Genes (41):
ADAR, ADARB1, ATG12, ATG5, AXL, CCL5, CD209, CD28, CLEC4G, CNOT7, DDB1, DDX3X, DHX9, FKBP6, GBP7, HACD3, IFIT1, KPNA2, KPNA6, LARP1, MDFIC, NR5A2, PABPC1, PDE12, PKN2,
PPIA, PPID, PPIE, PPIH, RAB7A, RAD23A, RSF1, SRPK1, SRPK2, STAU1, TARBP2, TBC1D20, TMEM250, TMEM39A, TYRO3, VAPB
